# EMETINE HYDROCHLORIDE

Organism: Homo sapiens
Source: DGIdb

Targets (8):
- NFE2L2 (NFE2 like bZIP transcription factor 2): DTC
- SMAD3 (SMAD family member 3): DTC
- ATAD5 (ATPase family AAA domain containing 5): DTC
- AR (androgen receptor): DTC
- PPARD (peroxisome proliferator activated receptor delta): DTC
- GMNN (geminin DNA replication inhibitor): DTC
- KMT2A (lysine methyltransferase 2A): DTC
- MEN1 (menin 1): DTC
